Disease: Neutral lipid storage disease with ichthyosis
Species: Homo sapiens
Database: Orphanet rare diseases and associated genes
Description: A form of autosomal recessive neutral lipid storage disease characterized by the accumulation of lipid vacuoles in granulocytes (so-called Jordan's anomaly) and a variety of other cell types. Clinically, the skin symptoms with ichthyosiform erythroderma and scaling are initially in the foreground. Later, steatosis hepatis, hepatomegaly and muscle weakness develop. Other manifestations include growth delay, cataracts, sensorineural hearing loss, intellectual disability and bowel disease.
Identifier: ORPHA:98907
Parent terms: is a Neutral lipid storage disease; is a Autosomal ichthyosis syndrome with other associated signs; is a Rare syndromic intellectual disability without multiple congenital anomalies/dysmorphic syndrome; is a Metabolic disease with cataract

Associated genes (1):
- ABHD5 (abhydrolase domain containing 5, lysophosphatidic acid acyltransferase): disease-causing germline mutation(s), PMID:18606822
